GO term: protein neddylation
Species: Candida albicans SC5314
Database: Gene Ontology annotations
Description: Covalent attachment of the ubiquitin-like protein NEDD8 (RUB1) to another protein.
Identifier: GO:0045116
Synonyms: RUB1-protein conjugation
Parent terms: is a protein modification by small protein conjugation
Aspect: biological process
Evidence codes: IBA biological aspect of ancestor; IPI physical interaction

Genes annotated directly (1):
- RUB1 (NEDD8 family protein): acts upstream of or within, IPI with CGD:CAL0000107 PMID:22080453 | involved in, IBA

Genes annotated directly: involved in, IBA (4):
CAALFM_C300520WA, CAALFM_C306800CA, CAALFM_C501590WA, CAALFM_C600500CA
